# Increased pulmonary vascular resistance

Organism: Homo sapiens
Source: Human Phenotype Ontology gene annotations

Pulmonary vascular resistance (PVR) more than 3 wood units, as defined by the current definition of pulmonary hypertension. 95% of individuals have a PVR of less than 2.4 wood units.

Genes with this phenotype in their diseases (14):
- TLL1 (tolloid like 1): Atrial septal defect, ostium secundum type (ORPHA:99103, very rare)
- BMPR2 (bone morphogenetic protein receptor type 2): pulmonary hypertension, primary, 1 (OMIM:178600, very frequent)
- NKX2-5 (NK2 homeobox 5): Atrial septal defect, ostium secundum type (ORPHA:99103, very rare)
- TBX20 (T-box transcription factor 20): Atrial septal defect, ostium secundum type (ORPHA:99103, very rare)
- KCNK3 (potassium two pore domain channel subfamily K member 3): pulmonary hypertension, primary, 4 (OMIM:615344)
- CAV1 (caveolin 1): pulmonary hypertension, primary, 3 (OMIM:615343)
- CITED2 (Cbp/p300 interacting transactivator with ED-rich tail 2): Atrial septal defect, ostium secundum type (ORPHA:99103, very rare)
- SMAD9 (SMAD family member 9): pulmonary hypertension, primary, 2 (OMIM:615342, 1/1)
- SOX17 (SRY-box transcription factor 17): primary pulmonary hypertension 7 (OMIM:621248, 30/30)
- GATA4 (GATA binding protein 4): Atrial septal defect, ostium secundum type (ORPHA:99103, very rare)
- GATA6 (GATA binding protein 6): Atrial septal defect, ostium secundum type (ORPHA:99103, very rare)
- MYH6 (myosin heavy chain 6): Atrial septal defect, ostium secundum type (ORPHA:99103, very rare)
- SLC34A2 (solute carrier family 34 member 2): Pulmonary alveolar microlithiasis (ORPHA:60025, frequent)
- ACTC1 (actin alpha cardiac muscle 1): Atrial septal defect, ostium secundum type (ORPHA:99103, very rare)

Identifier: HP:0005317
Parent terms: is a Abnormality of pulmonary circulation
